Organism: Homo sapiens
Source: RegNetwork

Targets (6):
- CSNK2A1 (casein kinase 2 alpha 1)
- SUB1 (SUB1 regulator of transcription)
- ASCL3 (achaete-scute family bHLH transcription factor 3)
- CSNK2A2 (casein kinase 2 alpha 2)
- ID3 (inhibitor of DNA binding 3)
- GTF2A2 (general transcription factor IIA subunit 2)

Regulator: GTF2A1L (general transcription factor IIA subunit 1 like)
